SHOX
Homo sapiens, Harmonizome dataset JASPAR Predicted Human Transcription Factor Targets 2025

short stature homeobox. This gene belongs to the paired homeobox family and is located in the pseudoautosomal region 1 (PAR1) of X and Y chromosomes. Defects in this gene are associated with idiopathic growth retardation and in the short stature phenotype of Turner syndrome patients. This gene is highly conserved across species from mammals to fish to flies. Alternatively spliced transcript variants encoding different isoforms have been noted for this gene. [provided by RefSeq, Jul 2008] (NCBI Entrez Gene Database, 6473)

Link: https://ncbi.nlm.nih.gov/gene/6473
Set type: transcription factor
Association: target gene-transcription factor associations predicted using known transcription factor binding site motifs
Measurement: association by computational motif search

Genes (2500):
AKAP17A, H4C15, FABP9, H3C7, COPS2, GMNC, OR8H2, PRR20E, LIPI, API5, PTPRQ, DDI2, BUB1B-PAK6, SLCO1B1, FCER1A, TMPRSS15, ITGA10, FGF12, TTC39C, OR4K5, CST8, FCRLB, OR8U1, TAAR8, CLEC7A,
COL28A1, NPVF, GLYAT, DEFB114, KDM4F, OR2L13, OR4M2B, DMAC1, KLHL41, GUCY2D, EMB, TRIM22, OR10K1, OR2L2, GRID2, MALRD1, OR4C15, CTNNB1, MFN1, TRPA1, OR6F1, AKR1C1, OR5A2, OR5T1, DSCAM,
CUBN, ANKFN1, GOLGA8B, ALG10B, PSMA4, OR5AL1, PP2D1, DOT1L, GSTA5, CPA5, FYCO1, KRT24, SLCO1B3, GOLGA8N, ETFRF1, DHRS9, MRPL48, GPR141, CRB1, TUSC3, CD163, ZRANB1, SSU72L6, RFPL4AL1, SPRYD4,
RFPL4A, ZFAND2B, GALNTL6, FGL1, OR4F17, A1CF, SULT1B1, OR4L1, WDR76, OR4K17, OR2G3, PMEL, OR5L1, PDE8B, ARHGEF7, ERI1, CRYBG1, H2AC11, KLB, EPYC, OR4N5, TDRD15, OR4Q2, SLC38A1, OR5V1,
FABP2, CCDC172, SGCG, PCDHB6, FIG4, ST6GALNAC5, DAND5, SSU72L3, NAALAD2, MIURF, MYOM1, EPGN, OR10G3, DRD3, LGALS8, EIF4G1, LMO3, PCDHB7, EFCAB3, MRPS35, CPA4, OPN1MW3, PCDHA5, MEF2C, OR2L5,
ASB11, DNAI7, LPAR4, UBE2E3, PFDN4, MYRFL, PRKG1, OR4P4, TPBG, ZNF664, TRPM8, GMNN, APOOL, SMARCAD1, TRIM64, ZMPSTE24, ASCL3, OR1Q1, GULP1, PITRM1, OR4K14, MS4A1, CNTNAP2, MAPRE2, RRAGB,
MFAP1, PMF1-BGLAP, OR2J3, RAD54L, P2RY12, KLF7, ABCA10, LARP1B, H2BC4, ZBTB8A, PLGLB2, GABRG2, LURAP1L, HRNR, CSNK2A2IP, GOLGA8T, GOLGA8H, GOLGA8J, TAAR9, OR8H3, RNASE9, SLC5A12, CLEC17A, L3MBTL1, CLCA1,
IL18, SPTA1, OR2L3, TPX2, KCNJ2, OR4K1, LIPK, LYRM7, MYH1, CMKLR2, DEFB130B, SSU72L5, IL15, OR2AP1, GPA33, TRAFD1, CD200R1L, CLDN12, DEFB130A, HTATIP2, ARHGEF9, SHROOM3, TRIM49C, ABCB1, ALDH8A1,
MARCKS, COL4A6, COL4A5, OR9I1, TMPRSS11F, MOG, PBX1, ANKEF1, SLC22A1, STATH, TRIM6-TRIM34, ALMS1, EVA1A, ADAM20, MMP10, TRIM13, OR10AG1, ALDH3B2, KLRC4-KLRK1, INPP4A, ZNF410, WDR17, PRAMEF9, MEP1A, KLHDC2,
CRNKL1, CLEC2D, OR8I2, CD300E, STAM, VSIG2, MINDY2, MAP3K19, HTR2B, OR4M1, PGAP1, PRPF38B, GPHRA, GFRAL, ASPN, TNKS, PTP4A1, POLR1A, ARSG, GTF2IRD1, CFAP161, SCHIP1, ATXN7L3B, RPN2, F13B,
UGT2B15, PNKD, XIRP2, OR5D16, OR8H1, ZKSCAN3, DEFB113, MED17, ARHGEF33, OR10H4, HAO2, ST8SIA5, MCU, OLR1, OR5AC2, COG6, POP5, PHF11, PLSCR5, PRR23D2, BPIFA3, CD86, NPIPB5, PAICS, GPR22,
QTRT1, RHNO1, VTA1, TMEM106C, CFAP299, NUBPL, HEY2, IFNAR1, VPS72, PDK4, HTR3E, EIF3F, MAGED4, DDX3Y, DSG1, OR4A47, IQCJ, STARD3NL, UNCX, GJE1, ZNF536, METTL2B, OR4C6, OR10K2, FAM240A,
SLC15A5, CPNE2, NIPSNAP3A, FAABTP, RIPOR1, KNL1, ABCB5, VAPB, SPRY1, FANCC, DCT, CFH, OR5D18, ACSM1, TNFAIP6, OR2B6, OR4K15, ADAM32, OR2L8, ARTN, MGA, OR5T3, METTL2A, HTN3, STRADB,
MACC1, REPIN1, OR10A7, FAM24A, TRPS1, NEO1, MYH15, TSPAN19, OR14J1, DLX1, OR6Y1, ENTHD1, SLC9A4, MIPEP, PBLD, OR5AN1, PHEX, GSTO1, JCHAIN, OR6C3, TEK, CEP135, SYNGAP1, JHY, SUGCT,
SLC38A9, TSPAN33, IFNG, POLR1B, GYS2, ADH6, SERF1A, SERF1B, SRI, MRNIP, PCDHA10, MPV17L, HECA, FAM47E-STBD1, ASB4, FMO4, CAPN7, RBM33-DT, PPFIBP1, CD200R1, FNDC7, SLC35F3, ZNF766, CYB5R2, DAOA,
KRTAP3-3, GNE, MLIP, OR10R2, BTNL2, TMPO, MYL2, STK31, OR1L1, OR1L3, FMN2, CA1, PCDHB8, CTR9, ABCA8, PLG, PLAAT3, PPIG, BMPER, MUC15, ANKUB1, CEACAM21, NEUROD6, EIF4EBP2, GIMD1,
SEC24C, POSTN, KLRC1, SNRPN, OR5H6, PYROXD1, CSN1S1, DORIP1, SAMD9, TMEM52B, FGF7, XCL1, FOXR1, MITF, ZNF177, KLRF1, SCPPPQ1, HFE, GABRR3, OR5D13, SPINK8, FAM177B, UGT2B10, CLRN1, KLHL4,
CTLA4, ARHGAP24, RPA3, OR14K1, NUTM2G, UBR3, USH2A, TTPAL, STAP1, BMP4, CPB2, KRT20, OR52H1, FPR1, RB1CC1, TRMT11, OR52E5, CXCL10, CPHXL2, GARIN1B, PPP1R2C, REDIC1, SMU1, CDKN3, SPATA31E1,
GLMN, PRR27, MYL7, ICOS, FOLR2, CCZ1B, CASP10, KRTAP6-2, OPN3, OSTN, IMPG1, MTR, KCNJ16, ATXN3L, SLC14A2, OR4C45, OR4S2, FRMD4A, HSPA2, ITGBL1, PCDHGB7, DEFB112, FBN2, TCEAL2, GYPE,
MLPH, TMEM178A, KRTAP4-9, LOC100996750, TAS2R3, OR13D1, ZNF658, FGB, SPZ1, MTMR14, PCDHGC3, OPRM1, CCDC175, CD83, TAF1D, RCBTB2, DPP10, SPARCL1, CNOT2, LOC101928965, ADIPOR2, CTSC, PLA1A, DNAJC12, ERICH2,
GNG5, COX10, OR2A2, AMY2B, THG1L, IQCF3, MACIR, IBSP, ZNF789, OCRL, OMD, PPP1R3A, TRIM49D2, NPIPA5, PKN2, HEPH, RDH12, ENPEP, GJA9, OR6C6, ITFG1, ABCA9, OPRPN, LRRC9, CDC23,
MAP4K5, PFKFB2, CSNK2A3, CRIPT, CXCL9, DYNAP, MS4A5, DYNLT5, OR2T33, MS4A2, ZSCAN4, SMCO3, SNTG1, OR1L4, OTUD6B, AKR1C4, THUMPD2, RPSA2, KRTAP1-3, OR2AK2, NOTCH2, DBR1, GPR52, NHLRC2, ALDH1A1,
SGK3, CCL25, ANKRD33, SLC3A1, CREBL2, SUPT6H, IFNA1, STIL, WDPCP, EEF1AKMT4-ECE2, BPNT1, NCR1, HSD17B6, SLC28A2, TOM1, C8A, SH3BGRL, OR56B1, GPRC5D, HMGN5, OR5K4, LIPH, TATDN2, FGF13, CLEC3A,
ANXA10, IL2, ABCG1, HEPACAM2, PTPRU, GLYATL3, TTC36, RNASEL, OTOL1, EVI5, CR1, ARHGEF10L, OCLN, BRD3OS, GNG11, GABRA1, ASB14, CACNG8, ETNK1, TRIP4, TRAPPC3L, PCLAF, OR51F2, CRK, AMBN,
CEBPZOS, ADGRL2, ARL9, OR2W1, OR5K2, LRGUK, LYRM9, CCDC169-SOHLH2, FPGT-TNNI3K, PCNX4, OR56B2, H2BN1, GOLGA8Q, OR8J3, C8B, MSR1, FBXO45, EHF, BLID, MPZL3, CDC42SE2, OR8K1, OR5I1, SMTN, NMUR2,
LUZP2, CPLX4, OR8S1, ERC2, MRO, UQCRHL, ZNF107, NME9, CRISP2, OR11H7, PDE6H, KLRC2, PGC, OPN5, PCDHGC4, MYPN, NEBL, NKAPD1, SCO1, SULT1E1, LRRN3, CCDC152, OR5L2, FRMPD4, LRRIQ1,
YY2, GFRA1, DUXB, SCYL2, ZNF124, CDKL4, TMEM225B, RMDN3, ZNF546, HGD, BTN3A3, OR2A1, ANO5, BMP10, INTS6L, ZNF519, COPS3, NPFFR2, ERMN, SLITRK5, AGPAT5, GNG12, ACTL7A, TMPRSS11D, IDO2,
PABPC5, NDEL1, KIF2B, NKAPL, ZMAT4, DTHD1, ZPBP, GFM1, ABCB7, CTXN3, HPSE2, MPZL1, OTX2, MEI1, NCOR1, PCDHB2, OR2A14, OR2T1, POU2AF2, H2AC4, CRIPTO3, OR8G3, VPS13A, SLC18A1, SERPINB8,
CKMT1A, CKMT1B, DCPS, BBOX1, PMAIP1, SSB, SLC31A2, CCL15, KCTD20, RBMXL2, RPA4, MBOAT4, HTR2A, PXT1, SULT1C4, JMY, OR10G9, CSTF3, PRC1, DKK2, PLS3, PCDHGA11, MPP2, GORASP2, ATP2A2,
OR2G6, C1S, TTLL3, ZNF559, KCNMB3, ATG10, EPC1, MRPL54, PPP1R11, SEC23B, DMGDH, DUXA, CDH6, NYAP2, SOX4, NUSAP1, PCDHA6, DDX60L, RAB11A, CBLN2, HOXC4, OR4F6, CDK1, IL9, CTNNBL1,
F8, OR8G1, ZNF445, GCG, MGAT4A, PIP5K1A, ARID1B, HAO1, SHLD2, H2BC3, H3C13, ANKRD42-DT, SPMIP7, TMEM165, SPATA13, OR8B3, TCERG1, TSLIG3B, GLRB, TEX15, APBB1IP, RPL4, NANS, OR2T11, MANBAL,
FOXO4, OR10G7, OR10G8, PPP1R12B, ALG13, ZBBX, STEAP2, TAX1BP1, DDX27, GTPBP1, WWTR1, ASMT, TBX19, LCE1F, TAS2R9, CXCL11, MORF4L2, GHRHR, RNF180, GRAMD2B, RXYLT1, HJV, SMIM30, PLA2G5, GDAP1,
CDH19, ARMCX1, RFC3, CHAF1A, GNAT3, PPT2, UPRT, SRSF8, UGT2B28, TOX4, TTR, TASL, LNC-LBCS, CTSS, GPR65, ANTXRL, OR4K13, CCDC179, OLFML3, ZNF248, OR2M5, KLHL8, KRTAP19-3, SH2D3C, ADGRF4,
GCM1, GALNT3, MRGPRX3, KRTAP4-8, ABRACL, DHX30, CACYBP, GLIS3, GNAO1, GUCY2F, TCAF1, FETUB, KRT28, KRT26, AKAP6, BCAP29, PCDHA3, INO80B, MSGN1, CINP, CWC22, PROP1, NECTIN3, SELENOI, CCDC190,
GGA1, SORBS2, ACSS3, HLA-DOB, PCDHGA7, MAB21L2, OR2M3, PRKG2, NR2F2, RNASE7, MC2R, ZNF879, TAS2R10, COLEC10, MBNL1, MS4A6E, PCDHB14, ARID2, S100G, OR2D3, OR1C1, CYLC2, CATSPERB, MTFP1, TMEM126A,
MYH4, UBN2, CFAP300, KRTAP21-1, SLC35A1, POLR3B, HTR4, PCDHGA12, SDC2, TAS2R16, VIM, NPIPB7, SPC25, TRIM49B, HLA-B, ZBED1, UQCRH, DEFB128, ZNF235, DHDH, IMMP1L, DMXL1, ZSCAN30, FMO3, PLN,
ASDURF, CHMP1B, SYAP1, PTRH2, OR8B12, SUPT20HL1, SPTBN2, APBA2, SSUH2, FAN1, GALNT1, WDR26, RNF7, GNRH1, ZSCAN26, CA3, ANKRD12, OR10A2, FAM177A1, USP25, PGBD1, CFHR1, SAP18, CCDC144A, OR2A25,
TUBA3D, HAPLN1, RANBP2, CCR1, KRTAP6-1, DDX18, RBMS3, GPM6A, L3MBTL3, ACSL3, AMY1A, TOP6BL, DMRTB1, OR52N4, PRAMEF7, CFAP126, PAGE5, ZIM3, PCDHA11, TMEM209, IL20RB, POU1F1, TBC1D13, PCDHGB2, TECRL,
ZNF211, IL36RN, SNRNP48, ZNF738, TMEM156, PM20D1, SMG8, PGM5, SH3YL1, IL17F, KRTAP13-4, TMEM167B, CFAP54, KCNU1, MYL1, THSD1, ADH5, CDK10, CRYGS, PLAG1, ZNF554, PRAMEF26, LY6G6F, FSD2, IMP4,
SLC30A6, ARHGAP33, DSG4, ASB15, AGTR2, IPO11, OR6C2, OR6C4, PIK3CG, JAGN1, SP140, SUMO4, PCCB, ZNF729, TRIM39, OTUD3, VN1R5, GPR34, POLG2, OR10H2, BORCS7, VPS35L, BRIP1, NLGN3, HLA-G,
EFCAB10, PNLIP, GATAD1, TMEM169, IL1A, VWA3B, TFG, NAP1L5, NBR1, RHAG, LRRC39, LPL, CEP44, ZNF268, CRYGC, MSANTD3-TMEFF1, GPR21, KCNJ8, LARS2, NBEA, PPARGC1A, AGTR1, CFHR5, FAM153A, RBM34,
VIT, RHOBTB3, DLC1, GATA4, OR5M1, FYB1, DOP1A, TAF11L11, PLPPR2, ITGAM, IFT88, TMC5, SERPINB4, TRIM51, IFT43, LRRC37A2, SMIM18, RIPPLY2, LRRK2, HELT, WDR3, OAZ3, CXCR4, MAT2B, KERA,
CCL23, CCDC54, OR2T10, HSPB3, SCGB2A2, POT1, GEMIN2, SPINT4, AMELX, MYO1A, OR51T1, LRRC69, VPS26A, CACNA1A, FDX1, FGL2, TXNDC9, IAH1, LDHB, TMPRSS11A, TAS2R7, OR5H1, SNX24, CCR6, IL5,
TFEC, ZCCHC13, TPTE, OR6K6, RGS20, RBM46, TNPO1, ZNF681, CNGA3, VSIG1, BCO2, RPL23, PRRC2C, C3AR1, PHF24, NAXE, TRIM51G, IHO1, CCDC192, NICOL1, TEX50, IL21, RD3L, LYZ, FGA,
RESP18, BDH1, KRTAP9-8, MAF1, SAA4, THBS2, PNLIPRP3, APH1B, CCN6, ZSCAN5C, PEX39, CDH26, CTAGE8, CLEC4A, HOOK3, EBLN2, RFPL1, SEH1L, AGR2, UFM1, ATL1, LRRC3B, ST8SIA2, CYP4A22, ATF7,
B3GALT5, ATP1B3, WDTC1, PCDHA7, ESR2, ZNF254, OSTC, GAPT, MYH2, MYH8, SEPTIN14, ITPRID2, KDSR-DT, CRYBA1, TRIM61, LALBA, KIF5A, DAG1, RBM14-RBM4, BCL2L15, HNRNPM, AQP4, HLA-E, SMOX, LYZL1,
OIT3, ZNF354B, PKN3, OR2AJ1, B3GALT2, UBE2A, APEX1, ASB17, AFM, LCLAT1, FBXL2, RNF10, ZNF589, P2RY8, CHORDC1, CYP3A7-CYP3A51P, RBMX2, SLAMF6, RBM44, LIN28B, COASY, PCMTD2, KGD4, ABCC11, ETAA1,
STAT4, AOPEP, BEX3, GGA2, IFT81, OR8J1, ACTR3B, ADGRD1, BASP1, TPCN1, SNRNP200, TAS2R20, CCDC180, RPS23, AMOTL1, CLRN3, STT3A, TANK, KCNJ13, CD302, CDC14A, GPR174, DEFB126, R3HDM1, NLRX1,
TECTA, ABCA6, RAD50, SUMF2, MTX3, OXT, COQ7, WWC1, TRIM39-RPP21, OR4C16, ZNF37A, MCCC2, PCDHB9, SRFBP1, NPM1, ZNF491, MEI4, CADPS, PSMA6, NDUFS4, SLC25A15, MAGEB3, TNFRSF19, CCDC91, ASIC2,
HTR3C, THBS4, RBL2, ZNF76, OOSP4B, DRC10, LDLRAD2, SPAST, ACSM3, KRTAP9-4, KRTAP9-6, MARVELD2, KANSL3, TRAT1, RITA1, NT5C1B-RDH14, LUC7L2, FILIP1L, KIRREL3, RNF17, FER1L5, IDO1, C1QTNF7, OOSP2, FBXO28,
PAPOLA, OR2T4, ETDB, DEFB131A, CSTA, DCLRE1A, VEPH1, SPINK4, OR5P3, CPAMD8, UBTFL1, OR51E2, OR51C1, TYRP1, MGAM2, OR7A10, AKR1E2, THSD7A, ABLIM1, SEC14L3, VWA2, KIF6, KIF7, MPV17L2, BMX,
OR4D10, FER, ANGPTL1, MYRIP, OVCH2, KCNIP1, FCRL5, EQTN, COL4A2, SRSF3, TIPARP, RTCA, RBBP5, PCDHA4, OR2J1, OR51B4, H2BC11, COL14A1, SFTA2, CDC42EP3, OR7A5, DCD, MAPK6, VHL, TSPAN32,
PAQR3, SLITRK4, CLCA4, SULT1C3, THEM4, BPIFC, DBF4B, OR9K2, CTIF, DSPP, CENPF, DEFB105B, RASSF6, ADH7, CYLD, OR10A4, AMTN, KRT23, RXFP2, EDA, OR7C1, NUBP2, ING4, CNOT10, ZNF267,
MCM3AP, ABCC10, CLDN17, MSL3B, OR5D3, ITGAV, ZFHX4, UBA3, CHCHD2, NDNF, CLPSL1, MSRB3, C6orf89, PCGF6, CR2, NDUFA8, GRIA1, SLC25A46, NBPF19, VANGL2, GOLGA1, DNM3, CRYAB, GJA8, PEX7,
OR7C2, SAMD9L, FOXC2, RAB6C, DEFA5, ALKBH8, THOP1, ATAD2, CST9, EXTL1, SYN1, RAP1A, MXD1, PTPN2, NXF3, HIGD1C, HOXB2, CYBRD1, RNF138, ZNF155, SLC2A14, CXCL6, HADHB, N4BP1, MIMS2,
TMEM212, ZNF852, COX7B, IFT27, C1QTNF1, TSPAN4, DGCR6L, RPL21, ATG5, XAGE1A, MARCHF10, CHMP7, KLHL12, FSD1L, ALDH1B1, ERG, CTSH, ROCK2, PLCL2, SERPINI2, DMRTA1, KLK10, TGFB1I1, CAPZA2, TEKT3,
TMEM139, TECPR2, HSD17B2, PFKM, CDH10, TMEM202, SLC6A14, JAK2, DYNC2LI1, HSD17B12, ZNF541, ACRV1, TBPL1, FEZF2, ZFP69B, ZNF479, TYRO3, MAEA, CYP2C19, MRFAP1L1, RPRD1A, GALNT15, FAM171B, IL17B, CEP41,
CDKAL1, OR14I1, OR4X1, DEFB105A, THEMIS, RNF32, MPZ, CD69, OR51L1, OR52B6, ATF3, SENP5, BRMS1L, SDCBP, PBOV1, NPSR1, EDEM1, NME5, CRISP3, SLMAP, BTK, OR8A1, SOX7, PIGT, ZNF92,
RPL36A, ZNF175, ZNF433, OR4N4, PRB3, PCDHB13, PCDHB11, PCDHB16, CDC37L1, UQCC3, ZNF775, TMEM9, SEMA3C, SLC11A2, CREBRF, ARFIP1, LRRC70, PHTF2, LGSN, ATP6V1G1, ZNF705B, TMEM260, NOSTRIN, PROX1, CYP2C8,
SPRR2A, FRG2C, TMLHE, ZC3HAV1, SUCLG1, GARIN1A, NUDT4B, NPIPB12, CCDC194, DEFB109B, OR4N4C, FKBP14, CASQ1, GPRC6A, ASXL3, FAM204A, RGS1, FUT2, FERMT3, GSTA1, GSTA2, RBM27, RNF125, RMDN2, RRH,
COX6C, SMR3A, GABRR2, ERCC1, WFDC3, KRT222, DEFB107B, UBQLNL, THADA, RGS18, PAMR1, ZNF2, PALMD, PCDHGB6, DUSP28, CELA2B, ZNF677, OR1B1, CCNJ, FUNDC2, IPO5, MED23, BCAS2, NUP133, OR2AE1,
IFNE, GABRG1, IL33, POLM, SNX12, XPOT, PITX2, SUCO, DHRS2, MPG, CDC73, FAM216B, B3GNT4, SPINK14, RFTN2, ELK4, DNTTIP1, OR5F1, GIMAP2, KIAA0408, HECTD2, PDE7B, CORT, HMSD, BCS1L,
BLK, EYS, DCBLD1, CD163L1, DNASE1L3, CXXC4, OR51A7, IL22RA2, SLC26A3, SCG3, ABCC9, RYR1, ENPP3, LDHD, CFHR3, CFHR4, TAS2R39, RALGPS2, LCMT1, PCDHB15, FIGN, CSDE1, ARHGAP9, MSX2, NPIPB11,
GPR87, NPIPB6, BEST3, POU2F1, LEKR1, PAPOLG, RPS8, IGSF23, ZNF585A, RBL1, CLDN14, TNFRSF11B, PRXL2A, SGF29, ETFBKMT, MARCHF9, GARIN4, CFAP73, PRKAR2B, OR52N1, SIGLEC16, RUSC2, PRAMEF14, MALT1, UHMK1,
PODXL, ZNF727, PPDPFL, SYT1, UTY, CDH20, BLOC1S6, OR4D2, CHRNA5, IL33R, SPATA7, TOMM40, FDCSP, KRTAP21-3, ABCA13, SREK1IP1, ANGPTL3, DCLRE1B, IL18R1, MYO16, BHMT2, MMP26, SEC24D, CXCL5, TM4SF4,
BACE2, PCDHB3, SPAM1, FMNL1, DEFB103A, SMPDL3A, ATP13A5, TLE4, PIK3C3, FXYD6-FXYD2, ZNF770, SEMA3A, IMPG2, ANO3, SNU13, FAM234B, PLPPR5, TEX47, HLA-DQB2, EVI2B, HLA-DMB, RAPGEF3, OR13G1, FANCL, AFF3,
OR2M2, BROX, SLC35C1, PCDHGA3, POLR3F, ZNF620, NOX3, LYG2, HDAC1, ATP6V0A1, IFI16, WFDC10A, CD84, ZNF619, ELMOD1, IQCB1, CYP7A1, CXCL8, UBE2V1, DPYD, ERMP1, OR4K2, CABLES1, CASP1, DMAP1,
SLC35G1, UGT1A3, IZUMO3, ABCC2, PCDHB12, CCNG1, ATP12A, ZNF444, EIF4H, H3-3A, FAM240B, PGAP4, NSRP1, TRHR, CFI, MAGT1, CCDC70, KRT34, CYFIP2, AZIN1, SNRPD2, KCTD14, MND1, GTF2H4, OR4D5,
SVOPL, SCNN1D, ANKRD53, ABCB4, MAML2, PRR32, TEX11, RPS26, ZNF735, MAB21L1, MRAP, POLR3G, WFDC6, PDXDC1, NMRAL1, PRKD1, NUP214, OR5H14, BTNL8, OR2M4, EBLN1, GP6, OR56A1, KIR2DS2, CDR2L,
ZSCAN9, HHAT, DUSP21, ODAM, OR6C74, PRP4K, PAQR8, USP17L1, USP17L4, CGGBP1, OR1J2, MMP7, APOL3, LAMP2, KIR2DS4, SLC34A2, OTOGL, ACSM2A, ARL4D, GPD2, CD226, RNASE1, KRTAP5-2, ZNF263, IL2RA,
HLA-DRB3, HLA-DRB1, YIF1B, ZNF157, FABP12, RGPD1, TMEM219, OR13C8, TRIM77, OR4S1, ASB12, SSMEM1, NUDT7, UGT1A1, HOMER2, CD1C, N4BP3, RAB9B, MRPL45, NELL2, OR6C76, STK17B, SACM1L, CCDC117, PDILT,
RAET1E, VPS41, NDUFS5, GPR160, SYNJ2BP-COX16, AMY1C, CLDN6, SUB1, OR4F3, IL4, UBXN8, MYH16, BBS12, FMR1NB, DNAL1, GDF3, SOAT1, GYG1, RAB3C, F11R, ST7L, TMIGD1, CXCL13, PHF14, NTS,
OR6N2, SQOR, RFLNB, RPL36AL, LRRC28, TTC23, SORBS3, MEPE, KRT32, SLC35F4, LHX2, NOBOX, HOXA4, PDP2, RETN, CHCHD7, IFNA21, B4GALNT2, NRP2, AGAP6, TAAR6, IST1, SLCO2B1, PTPN22, PDHX,
CHRNA1, CRISPLD1, DDX25, CCL18, FIBIN, SSR3, PAGE2, OXA1L, SCRN3, SLC6A15, BPIFB3, RNASE12, WDR41, RTBDN, PRAMEF12, RSPH10B2, DAPK1, OGDH, HYLS1, OR2T12, B4GALT3, TAF2, IL12B, OR4D11, ECM2,
C5AR1, AGBL3, ST18, KCTD5, FOXB2, OR52I1, LANCL1, OR14A2, ZNF391, JAM3, RPUSD4, MMADHC, OSBPL10, SMCO1, MAST2, RNASEK, CNDP2, NWD1, RNF133, MYO1B, MID1IP1, CHD7, AFF1, TREML1, HBZ,
SIRAL1, LARP4, DPPA4, TRIM48, DTNA, TRDN, DIMT1, MOGAT2, GLRA2, CEP97, ARHGEF10, SEPSECS, CEPT1, UFC1, ZNF880, FANCD2, GABRA2, HNRNPA1L2, OR6M1, FASTKD4, IL17RD, MSS51, OSBPL9, LMO7, PSMC2,
VSTM2A, SLC25A41, PPP1R1C, SEC23A, HEATR3, DYRK1A, CHAMP1, FBXL7, SLC26A2, IYD, CLEC12B, NR3C1, CSRP3, LY86, TMPRSS11E, ZNF583, SLC22A10, PLCXD3, REG3G, GDA, IFIT1, MAGEB1, PYDC2, RHOBTB2, FNTA,
SMARCA4, LRIT3, DEPTOR, SGSM1, TBL1XR1, DTX2, NUP205, CCDC120, CCR2, ZFP2, POLD2, RGS21, GINS2, KRTAP15-1, ARHGAP15, GPHN, MRPS30, ARL14EPL, LAMA4, UGT2B4, TSPAN6, ZNF608, ATG7, AP1AR, GTF2I,
TRNAU1AP, OR2T8, OR2T6, SEMA4B, IFNA17, PARVB, PCDHGA9, EIF2S3B, ACP3, RIPOR2, GASK1A, H2AC12, H3-7, GUCA1ANB-GUCA1A, LITAFD, CIRSR, OPALIN, HLA-F, INSL4, AGPS, RMND1, DPH7, DCK, DEFA1B, IFNW1,
MTX2, LIAS, ABHD12B, PNPO, PCDHGA2, PROCR, CDH12, PLET1, RPL9, AQP9, SLC13A2, DPT, TARS2, ZFP64, FAM47C, DDX5, MMP2, NDFIP1, UBR2, BAMBI, RPL35A, MMP14, ZC2HC1A, DEFB125, TRIM64C,
HOXB5, MS4A6A, KRTAP4-1, TMEM39B, RPH3A, LOC105378220, INTS3, CLCN4, COX16, ALPK2, FABP4, OR2AG1, UNC13C, ZFY, RALYL, ADAMTS15, PRELP, PLIN5, GNL3, GPR55, RFESD, KLRC3, ZNF322, DNAJC7, FRMD7,
NXPE1, DMTF1, FOSL2, ZSWIM8, CD46, FAR2, MRPL3, EEF2K, RNF212B, MNAT1, ATF7IP2, SAA2, ZNF688, CLVS1, PRDM7, WDR64, USP44, TRIM38, COMMD9, OR2T7, LDB2, PITHD1, TUBGCP4, HAT1, TGIF2,
OR6N1, ATP5PB, PPP1R2B, SEPTIN2, NTMT2, CALHM4, OOSP4A, DCPH1, PTPN11, SRD5A3, SNAP91, STS, SKA3, SERPINB3, TSPAN15, WDR11, KRT33A, SLC25A38, CLEC1B, RFPL4B, OR8B2, RPAIN, RPTN, SMIM15, SST,
PATE4, PCDHGA1, CCDC22, PROSER1, RPL6, AHR, HSD17B13, KRTAP20-4, LCT, CFAP36, SEMG1, GLYATL2, RAP1B, OR51V1, PHC1, APOH, KRTAP21-2, PLA2G4A, OR4B1, TAF7, PACRGL, TRIM24, SLC24A4, SLC24A1, GLRX,
TNRC18, OR10G4, GSTO2, DIDO1, SS18L2, KLHL20, NLRP4, SLC25A21, LYPD6, ANKRD30B, ADAMTS19, EYA4, SMC4, COMMD3-BMI1, ZNF483, METTL18, MAGOHB, PPP4R4, PRDM1, RAD52, ERC1, PLEKHM3, FOXJ3, NUDT17, TRIM40,
GPR183, OR13C5, GUCY2C, KNSTRN, FAM221A, GYPB, MBD3L5, ZNF800, CABS1, OR10A3, IFI44L, TNFSF15, DEGS1, OSGIN2, BHLHE22, RAB19, NDST4, TSGA13, PRMT6, NANOS1, GNL2, RXFP3, KIAA1586, OR1I1, TREM2,
TXLNB, OR11H4, KRTAP10-11, TMEM141, MBNL2, KBTBD11, ZCWPW2, ECT2L, ISOC1, CUL9, MRPL9, LACTB2, SYK, DTX4, SLAMF7, BARHL1, TMEM41A, RASAL2, ADIG, AIMP1, BHLHE41, SLC25A5, USP43, GK2, YPEL2,
USP7, RADX, TRMO, SLF1, PLAAT1, ECRG4, FBXW10B, OR52P1, ARK2C, SPATA31F3, CYP27A1, SH3GLB1, HSPA13, PLSCR2, NR2E3, GEMIN7, PUM2, GABRG3, GATB, KIF1B, TMEM184C, GRM3, DHRS7, SERP1, GOLGA7,
UCK2, IL1RAPL2, PCDHA8, FAH, CHURC1-FNTB, GPR88, RPS6, SELENOT, CCDC178, ELP4, EFCAB11, HOXA2, CLEC9A, SMIM17, FBXO40, TDP1, NOX4, CTAGE15, UBAP1L, KRTAP6-3, GALNT12, AGPAT4, OR4E1, PTCD3, MROH2B,
CHGA, FOXR2, FREM2, NF2, THAP5, YOD1, CD1E, LRRTM3, STYK1, TLR1, TLR6, MYOT, ZNF862, PNPLA8, KHDC1L, RANGRF, CYLC1, TMPRSS3, WASHC4, ZNG1F, LY6S-AS1, SLC60A2, PHACTR4, CT45A8, CT45A1,
EPB41L5, EXD1, ALG3, DAW1, TMEM33, KLC3, ANKRD54, CAMLG, COPS4, PCBP4, TEKT2, UPF1, LTA4H, OR2F1, ZNF429, RPS24, DNAJC15, NIPAL4, UGT8, ATP2C1, RBAK-RBAKDN, GOLPH3L, OR5T2, NUP85, MORC3,
CCDC9, NFATC2IP, TRRAP, BAG3, MAPK15, INCENP, ACKR4, CARD6, PAGE2B, FITM1, MT1E, FTMT, TIMM50, ZFYVE19, ZFC3H1, PLS1, DPY30, RDH13, NRSN1, POLR1E, DHTKD1, FAM81B, MAP3K4, SNRNP70, NAA40,
ABCC1, MCMBP, HIC2, SUMF1, ATG4C, LGALS9, SLC39A13, CDK15, RNF8, ATMIN, GABPA, SREBF2, RAB25, SH3RF2, ZNF614, ZNF551, MNS1, ARHGEF15, OR2W3, NPRL3, TNFSF12, GCSH, DSG3, AVEN, GSTM3,
GSTM5, GPR158, SLU7, CRB3, PRMT1, MPEG1, MRPL41, LCE1A, TSHB, TIMM22, PLEKHG1, TMEM14A, SF3B3, NDUFS1, ZRANB3, SPSB2, SPSB1, PTTG1, ATP6AP2, PCDHA2, MAGEB4, CMTM7, TAF6L, UTP23, TMEM236,
FSBP, DGUOK, ZNF771, NDUFC2, MIA, COG4, RBM45, ATF7IP, SMC5, PCCA, ARMCX5-GPRASP2, SCAMP1, CEP85, PELI2, BDKRB1, JADE1, SHQ1, STX19, SPIC, FAM149B1, GPX5, TUBGCP5, OR10H3, PLPP6, GPAT3,
H1-4, MINDY4, LY6G6F-LY6G6D, EEF1AKMT4, FHIP2B, CFAP91, SPMIP2, OR2K2, DRC7, PPP1R21, PCSK5, DYNC1I1, OR5J2, ZNF383, NMBR, LRRC37A3, KIFC3, RWDD2A, NEIL1, GDAP2, MRPL17, SOD3, CR1L, SERPINA9, RASGRP3,
CSRNP3, NASP, PCDHGA8, CD53, UGT2B11, WDR43, SMIM20, TBC1D19, SERPINB10, HSD17B11, NMT1, OR56A4, PLSCR3, CGRRF1, DHPS, MRPS27, STK11IP, SPATA32, FRS2, TAF1, TMEM154, LIMS1, POU3F4, OR5AK2, OR2H2,
PARP15, GPNMB, HSFY2, DDX56, DNAH9, ADGRV1, LPA, AREG, NR2F1, NPL, UTP6, UGCG, SLC39A10, GPR107, TBC1D22A, BRCA1, RAB26, GLRA3, RPL36, MITD1, KCNRG, VRK2, CORO1A, MYCT1, HBS1L,
C1GALT1C1, MED18, ZNF714, NUDT9, KTN1, ABCF3, PSMC1, CCDC63, IFNAR2, ACVR1B, BTLA, IMPA2, SDR9C7, ADCK2, CARD16, ZNF17, KLRC4, CFHR2, IRF1, UGT2A2, OR2A12, PLCB1, MRPL30, SAMD15, LRRC72,
KDM4C, OR5M8, PPP2R2A, RDH8, ZNF559-ZNF177, KIF5C, ZNF585B, COMMD6, HIP1R, RAD17, FKBP7, USP8, BMPR1B, MAP3K20, MARCHF6, KAT14, MIGA1, SMIM40, H2BC9, CCN5, GARIN6, GLYATL1B, SCYGR8, SPMIP11, SLC71A2
